Organism: Homo sapiens
Source: ChEA3 tissue library, all tissues
Content: genes co-expressed with the factor in samples of this tissue

Co-expressed genes (300):
HOXD9, AC009336.19, RP11-39E3.5, HOXD4, HOXD10, CDCA4P4, ANKRD34A, TWIST1, LRRC31, DDR2, DMRTB1, HOXD3, NANOS1, GNG12, HOXD11, RP11-627K11.3, TANC1, SYCP2, MYO10, HOXD1, TOPAZ1, SMC1B, SPATA22, CD109, HOXC10,
DDX4, INSR, RAD51AP2, FATE1, TRPM1, EBLN1, PRND, BOD1, RP11-829H16.5, CDH19, AC004381.6, ADAMTSL1, ZCWPW1, ROPN1B, EZHIP, SLC12A1, HSF2BP, BACE2, C10orf90, GPR143, CITED1, RP11-295P9.2, SLC25A31, INCA1, TIMP3,
BCL2L10, SPO11, FKBP6, TBX2, OOEP, SLC30A1, FZD1, REC114, DKK2, GTF2A1L, LIMA1, CRTAP, RBBP7, RP5-972B16.2, LAMB1, HERC5, CDH16, RP3-454G6.2, AQP2, MEOX2, SIX1, TEX13D, UMOD, WEE2, KCNJ1,
HMGB1P19, CUL3, LAMA4, ZNF408, MAJIN, TMEM39A, DMRTC2, TP53TG3F, HAND2, CCNB3, MARCHF11, MITF, TENT4A, SLIT3, ADAD1, PCOLCE, CTHRC1, PLOD3, CALCRL, SH2D4A, CCDC73, BTG4, OOSP1, FAM220A, C18orf63,
FKBP9, RGS5, PAIP1, FIGLA, RBM46, SYCP1, HOXD13, CYTH3, SYCP3, EXOC3, KPNA7, HOXC4, SETP5, ADGRA2, KDELR3, JCAD, PPFIBP1, SUGCT, SYCE1, CLCNKA, DCAF4L1, SLC34A1, SOHLH2, PTTG1, SNX33,
CDK15, DAB2, IGFBP3, FARP2, CLIC4, TUBB8P7, CTD-2200P10.1, TRIM77, ANXA5, NLRP9, TP53TG3B, RP11-402J7.2, H1-1, URI1, TRIP12, NID1, CFAP58, OOSP2, RP11-65E22.2, FZD4, IPO8, SHOX2, PRRX1, DPPA5, DEPDC7,
LAMC1, OGN, CREB3L2, DPPA3, TECTA, HOXA4, FRMD6, SPARC, EGF, TTLL13, RP11-429A20.2, RET, HOXC5, STAG3, OSBP, CALU, PTH1R, RP1-253B10.1, EPS8, RNF113B, ZNF840P, EMP1, ITIH6, DCDC2, TUBB8P4,
FOXC1, BNC1, COPZ2, ITPRIPL2, KIRREL1, HORMAD2, ISLR, CAV1, XG, FOXD1, SEPTIN10, PHF8, ACTL8, UBE2Q2, ZFPM2, RCAN1, HMCN1, PARVA, ACCSL, SPMIP2, SH3PXD2A, MEIKIN, SMOC2, AC067940.1, TDRD12,
RLF, JADE3, VEGFC, GDF9, SNHG32, ADRA1D, SNAI2, ANKRD26P1, ACTG1P18, RP11-322E11.6, SLC45A2, TBX18, CEP120, ANKRD7, CLP1, ARHGAP29, COL21A1, SERPINE2, TFAP2A, MBNL2, SCARF2, ESCO2, GDNF, SAMD11, COL16A1,
FAM163A, PTPN14, GAS1, LRRC15, CCND1, LOXL3, DUXAP9, EIF5, KIF26A, ANTXR1, RP11-313E4.1, NLRP4, HOXB6, TUBB7P, SNX9, DAZL, NT5DC3, RP11-603B24.2, RP4-593M8.1, EFEMP2, NPHS2, PHOX2A, OSR1, GEMIN5, CYS1,
NLRP11, BLZF1, TIMP2, SOX7, CLMP, ZAR1, C11orf40, PTPRB, RAB11FIP5, PPIC, INHA, PCNA, CDC42BPB, TUBBP5, MYH13, EPB41L2, RHOC, DPPA3P2, SRPX, ZCCHC14, RP11-92C4.4, TECRP2, WDR26, KANK2, HOXA3,
PHLDA3, TSPYL6, MYH4, RP11-1221G12.2, PRRX2, FSTL1, PDGFRB, MMP2, HDLBP, TRIM34, ZNF541, TUBB8, GOSR2, RCN3, PTGER3, NR2F2, ATL3, TLX2, LIPI, HOXC6, H1-8, PDZRN3, FAM114A1, RAI14, ACBD3

Transcription factor: HOXD8 (homeobox D8)
